Relations of Homo sapiens TMEM141 in curated interaction databases, through Pathway Commons

TMEM141 interacts with CRNN (BioGRID) [PMID 33961781]; ERGIC3 (IntAct/BioGRID) [PMID 32296183]; FAM209A (IntAct/BioGRID) [PMID 32296183]; JPH3 (IntAct) [PMID 32814053]; MOV10 (BioGRID) [PMID 22658674]; NELFE (BioGRID) [PMID 20305087]; NXF1 (BioGRID) [PMID 22658674]; RPS27A (BioGRID) [PMID 33961781]; TRIM25 (BioGRID) [PMID 29117863]; UBA52 (BioGRID) [PMID 33961781]; UBB (BioGRID) [PMID 33961781]; UBC (BioGRID) [PMID 33961781].